Organism: Homo sapiens
Source: Enrichr library BioPlex 2017
Set type: proteins that physically interact with the named protein or belong to its complex
Resource: http://bioplex.hms.harvard.edu/

Genes (13):
- CLK2 (CDC like kinase 2)
- RPL18A (ribosomal protein L18a)
- RPL14 (ribosomal protein L14)
- NKAPD1 (NKAP domain containing 1)
- RBM34 (RNA binding motif protein 34)
- TRA2A (transformer 2 alpha homolog)
- PDGFB (platelet derived growth factor subunit B)
- ZC3H18 (zinc finger CCCH-type containing 18)
- P4HA3 (prolyl 4-hydroxylase subunit alpha 3)
- ZNF22 (zinc finger protein 22)
- NIFK (nucleolar protein interacting with the FHA domain of MKI67)
- H1-6 (H1.6 linker histone, cluster member)
- CDX1 (caudal type homeobox 1)

Gene list: SRRM1
